cellular response to heat
Danio rerio, Gene Ontology annotations

Any process that results in a change in state or activity of a cell (in terms of movement, secretion, enzyme production, gene expression, etc.) as a result of a heat stimulus, a temperature stimulus above the optimal temperature for that organism.

Identifier: GO:0034605
Synonyms: cellular response to heat stress
Parent terms: is a response to heat; is a cellular response to stress
Aspect: biological process
Evidence codes: IBA biological aspect of ancestor; ISS sequence or structural similarity

Genes annotated directly (5):
- dnaja (DnaJ heat shock protein family (Hsp40) member A): involved in, IBA
- sumo1 (small ubiquitin like modifier 1): involved in, ISS
- hsp90ab1 (heat shock protein 90 alpha family class B member 1): involved in, IBA
- hikeshi (heat shock protein nuclear import factor hikeshi): involved in, ISS
- clpb (ClpB family mitochondrial disaggregase): involved in, IBA
